# ethanol binding

Organism: Rattus norvegicus
Source: Gene Ontology annotations
Aspect: molecular function
Evidence codes: IDA direct assay; ISO sequence orthology

Binding to ethanol, CH(3)-CH(2)-OH.

Genes annotated directly (2):
- Adh7 (alcohol dehydrogenase 7 (class IV), mu or sigma polypeptide): enables, IDA PMID:10829036; ISO
- Prkce (protein kinase C, epsilon): enables, ISO

Identifier: GO:0035276
Parent terms: is a anion binding; is a alcohol binding
